Proteinase activated receptor 2 (PAR2)
Therapeutic Target Database, clinical trial target

Gene: F2RL1
Synonyms: Thrombin receptor-like 1; Proteinase-activated receptor-2; Proteinase-activated receptor 2; Protease activated receptor 2; PAR-2; GPR11; G-protein coupled receptor 11; Coagulation factor II receptor-like 1
Class: GPCR rhodopsin
Function: Its function is mediated through the activation of several signaling pathways including phospholipase C (PLC), intracellular calcium, mitogen-activated protein kinase (MAPK), I-kappaB kinase/NF-kappaB and Rho. Can also be transactivated by cleaved F2R/PAR1. Involved in modulation of inflammatory responses and regulation of innate and adaptive immunity, and acts as a sensor for proteolytic enzymes generated during infection. Generally is promoting inflammation. Can signal synergistically with TLR4 and probably TLR2 in inflammatory responses and modulates TLR3 signaling. Has a protective role in establishing the endothelial barrier; the activity involves coagulation factor X. Regulates endothelial cell barrier integrity during neutrophil extravasation, probably following proteolytic cleavage by PRTN3. Proposed to have a bronchoprotective role in airway epithelium, but also shown to compromise the airway epithelial barrier by interrupting E-cadherin adhesion. Involved in the regulation of vascular tone; activation results in hypotension presumably mediated by vasodilation. Associates with a subset of G proteins alpha subunits such as GNAQ, GNA11, GNA14, GNA12 and GNA13, but probably not with G(o) alpha, G(i) subunit alpha-1 and G(i) subunit alpha-2. However, according to can signal through G(i) subunit alpha. Believed to be a class B receptor which internalizes as a complex with arrestin and traffic with it to endosomal vesicles, presumably as desensitized receptor, for extended periods of time. Mediates inhibition of TNF-alpha stimulated JNK phosphorylation via coupling to GNAQ and GNA11; the function involves dissociation of RIPK1 and TRADD from TNFR1. Mediates phosphorylation of nuclear factor NF-kappa-B RELA subunit at 'Ser-536'; the function involves IKBKB and is predominantly independent of G proteins. Involved in cellular migration. Involved in cytoskeletal rearrangement and chemotaxis through beta-arrestin-promoted scaffolds; the function is independent of GNAQ and GNA11 and involves promotion of cofilin dephosphorylation and actin filament severing. Induces redistribution of COPS5 from the plasma membrane to the cytosol and activation of the JNK cascade is mediated by COPS5. Involved in the recruitment of leukocytes to the sites of inflammation and is the major PAR receptor capable of modulating eosinophil function such as proinflammatory cytokine secretion, superoxide production and degranulation. During inflammation promotes dendritic cell maturation, trafficking to the lymph nodes and subsequent T-cell activation. Involved in antimicrobial response of innate immnune cells; activation enhances phagocytosis of Gram-positive and killing of Gram-negative bacteria. Acts synergistically with interferon-gamma in enhancing antiviral responses. Implicated in a number of acute and chronic inflammatory diseases such as of the joints, lungs, brain, gastrointestinal tract, periodontium, skin, and vascular systems, and in autoimmune disorders. Receptor for trypsin and trypsin-like enzymes coupled to G proteins.

Drugs by highest clinical status
Phase 1: MEDI0618
Patented: Imidazopyridazine derivative 8 (antagonist); Piperazine urea derivative 4 (antagonist); Piperidine derivative 2 (antagonist); Benzimidazole derivative 10 (antagonist); Benzothiazine-carboxamide compound 2 (antagonist); Peptide analog 71 (agonist); Amidine compound 3 (antagonist); Benzothiazine-carboxamide compound 4 (antagonist); Quinazoline derivative 11 (antagonist); PMID26936077-Compound-13 (antagonist); Amidine compound 4 (antagonist); Quinazoline derivative 10 (antagonist); Peptidomimetic analog 6 (agonist); Quinazoline derivative 12 (antagonist); Amidine compound 6 (antagonist); Imidazopyridazine derivative 5 (antagonist); Piperazine urea derivative 3 (antagonist); Benzothiazine-carboxamide compound 6 (antagonist); PMID26936077-Compound-34 (antagonist); Amidine compound 5 (antagonist); Benzothiazine-carboxamide compound 3 (antagonist); Piperazine derivative 5 (antagonist); Imidazopyridazine derivative 7 (antagonist); Quinazoline derivative 13 (antagonist); Benzothiazine-carboxamide compound 1 (antagonist); Benzothiazine-carboxamide compound 5 (antagonist); Piperidine derivative 3 (antagonist); Benzimidazole derivative 9 (antagonist); Imidazopyridazine derivative 3 (antagonist); Imidazopyridazine derivative 4 (antagonist); Amidine compound 1 (antagonist); Imidazopyridazine derivative 6 (antagonist); Amidine compound 2 (antagonist); Peptide analog 72 (agonist); Benzimidazole derivative 8 (antagonist)
Investigative: GB110 (agonist); GB88 (antagonist); ASKH95 (agonist)
